Transcription factor: TP63 (tumor protein p63)
Species: Homo sapiens
Database: ChEA3 tissue library, retina
Content: genes co-expressed with the factor in samples of this tissue

Co-expressed genes (300):
TMPRSS4, APOBEC3A, SCEL, MUC21, SLC34A2, MPZL2, UPK1B, CEACAM5, CEACAM6, SLC6A14, MUC15, CALML3, CHI3L2, ADH7, CLCA4, GJB6, MLANA, RASSF6, CLCA2, SCUBE1, IRF6, ANGPTL7, MMP10, KRT15, KRT3,
CXCL17, CFB, KRT12, MYOC, TACSTD2, VGLL1, SERPING1, KERA, ETNPPL, FAM20A, C1orf116, GJB2, CCL21, APOD, AQP5, PLA2G2A, DSG1, KIAA0040, HCAR2, IL1RN, COL17A1, DMRTA2, IL20RB, MARCO, KRT5,
LGALS7, KRT24, FAM3D, TMPRSS11D, ST14, TNS4, KRT13, AQP7P5, F5, FMO2, BCAS1, TNFSF10, LYPD3, SYT8, LMX1B, GPHB5, TMEM100, PRELP, CERS3, MIP, STEAP4, MMP27, UPK3BL1, LYVE1, ITGB6,
HCG22, CRYBA1, CLDN8, IGHV1-58, VIT, NECTIN4, ALDH3A1, IGHV4-55, EMILIN2, CRYBA2, TMEM273, LIM2, LAD1, CRYBB2, IFITM1, MYH11, RP11-380D15.2, UNC93A, PRRG4, CBLC, OPTC, MRC1, COMP, RGS2, HP,
XDH, SYNPO2, CRYBA4, CRYGS, BFSP1, FOXE3, FAT2, HSD11B1, HCAR3, CAPNS2, ESRP1, S100A14, CSTA, POF1B, ALOX15B, PIGR, BFSP2, GJA8, CHI3L1, PTK6, CRYBB3, CCL23, GPR15LG, RBBP8NL, TSPAN1,
GJA3, CRYBB1, GBP2, EVPL, EHF, CCDC69, TRAV28, MMP3, PLVAP, CRISPLD2, PROM2, MSMB, IRAG1, SCNN1A, DSG3, LGSN, ST6GALNAC1, SAA2, CALML5, SERPINB11, CHRM3, OTOP2, RSPO4, KRT4, IRF4,
TGFB3, CD163, PITX2, PLD1, TMEM114, S100A9, PPP1R12B, DSC3, ERICH5, ZNF750, LSP1, CD209, AOC3, OR4A16, P2RY14, GRHL3, PERP, GRP, GNA15, BNIPL, BARX2, KRT16P4, SLCO2A1, ANP32BP2, AOC2,
FKBP5, SLC13A4, MUC22, BICDL2, ADGRF4, GJB5, EMP1, CEACAM4, DUOXA1, AQP3, SLAMF6P1, BTBD16, KRT14, CXCL14, DCN, AEBP1, AGR2, MFSD6L, ABCA12, SEC16B, VCAM1, CPAMD8, AL031664.1, FMO1, TGM1,
EDN3, SAA1, OR7C1, RARRES1, GALNT3, RHOU, SIGLEC1, FGFBP1, RAB28P3, VSTM4, EGLN3, TRIM29, CRYGB, C1QTNF1, TUBAL3, TTC22, DSP, PAX3, LGALS7B, CAMP, BEST2, ATP6V1C2, GGT6, CRTAC1, RP11-511B23.4,
ETS2, ELF3, PRX, HTR2A, GPHA2, IFITM2, DUOX2, ADGRG2, TNXB, SERPINB3, CSRP2, GJB4, YWHAEP7, C1QA, BOLA3P2, FABP5P7, UGT1A6, CRNN, IDO1, OVOL1, CH17-212P11.5, HGD, MPZL3, CRYGD, ALDH1A1,
RAB25, SLPI, MAFB, MS4A4A, RGS5, DGKG, SPRR2D, DEFB4A, KRT6B, FOXC1, GRHL2, ABCA8, IL20RA, VAV3, CPB1, LY6D, IFITM3, ZNF886P, KLK6, HOPX, RP11-597M17.2, OR4A12P, KLF5, SPRR3, CLDN17,
FABP5, SULT2B1, VSIG4, PPP1R1B, PCK1, SCARA5, IGHV1-45, IGHV3OR16-8, C1QB, GPR87, DSC2, LENEP, CLEC2A, SCGB2A1, SPRR2A, ABI3BP, CRCT1, SIGLEC12, DEFB4B, VAMP8, PI3, SACK1C, SPRR1A, KRT6C, TRAV20
